Organism: Caenorhabditis elegans
Source: Gene Ontology annotations
Aspect: biological process
Evidence codes: IMP mutant phenotype

Genes annotated directly (1):
- nuo-1 (NADH dehydrogenase): involved in, IMP PMID:16443191

Further genes annotated to more specific terms (32):
sco-1, lpd-5, nuaf-3, coa-5, B0035.15, bcs-1, T20D3.14, Y116A8C.30, nuaf-5, Y57A10A.29, cox-16, Y53F4B.14, C34E10.12, nuaf-1, coa-1, cox-17, C35D10.5, sft-1, F44E7.9, cox-19, W02D3.12, F32D8.5, C29E4.12, T20D3.6, M05D6.5,
Y116A8C.27, cox-18, Y38F2AR.3, F25H9.7, coa-3, ddl-3, nuaf-7

GO term: mitochondrial respiratory chain complex assembly
The aggregation, arrangement and bonding together of a set of components to form a mitochondrial respiratory chain complex or between respiratory chain complexes to form high-order structures.
Identifier: GO:0033108
Parent terms: is a protein-containing complex assembly; part of mitochondrion organization
Child terms with annotated genes: mitochondrial respiratory chain complex I assembly (10); mitochondrial proton-transporting ATP synthase complex assembly (3); mitochondrial respiratory chain complex IV assembly (11); mitochondrial respiratory chain complex III assembly (3); mitochondrial respiratory chain complex II assembly (3); mitochondrial respirasome assembly (3)
